Relations of Homo sapiens CCDC78 in MSigDB transcription factor motif sets, through Pathway Commons

CCDC78 has its expression controlled by LMO2; NF1; REPIN1; TCF3; ZEB1.